# DAND5

Organism: Homo sapiens
Source: miEAA, miRTarBase mature

microRNAs (20):
- hsa-miR-766-3p
- hsa-miR-6742-3p
- hsa-miR-363-3p
- hsa-miR-508-5p
- hsa-miR-367-3p
- hsa-miR-6512-3p
- hsa-miR-6849-3p
- hsa-miR-92a-3p
- hsa-miR-6736-5p
- hsa-miR-7703
- hsa-miR-542-3p
- hsa-miR-92b-3p
- hsa-miR-6776-5p
- hsa-miR-661
- hsa-miR-25-3p
- hsa-miR-32-5p
- hsa-miR-4701-3p
- hsa-miR-6720-5p
- hsa-miR-4325
- hsa-miR-1262
